NR1I3 (Homo sapiens): relations recorded in curated interaction databases

NR1I3 interacts with CDC37 (IntAct) [PMID 22939624]; CHD9 (IntAct/BioGRID/HPRD) [PMID 16554032]; DNMT3L (BioGRID) [PMID 24952347]; ESR1 (IntAct/BioGRID) [PMID 31527615]; FOS (IntAct) [PMID 32814053]; FTH1 (BIND/BioGRID) [PMID 15604093]; HNF4A (BioGRID) [PMID 18552123]; HSP90AA1 (BioGRID) [PMID 22939624, 24224465, 29101097]; HSP90AB1 (IntAct) [PMID 22939624]; HSPA2 (BioGRID) [PMID 33961781]; HSPA4 (BioGRID) [PMID 29101097]; HSPA6 (BioGRID) [PMID 33961781]; HSPA8 (BioGRID) [PMID 33961781]; IGH (BioGRID) [PMID 21988832]; MAP4 (BIND/BioGRID/HPRD) [PMID 15604093]; MED1 (BIND/IntAct/BioGRID/HPRD) [PMID 15572376, 26186194, 28514442, 33961781]; MED12 (BioGRID) [PMID 26186194]; MED13 (IntAct/BioGRID) [PMID 26186194, 28514442, 33961781]; MED14 (IntAct/BioGRID) [PMID 26186194, 28514442, 33961781]; MED15 (BioGRID) [PMID 26186194]; MED17 (IntAct/BioGRID) [PMID 26186194, 28514442, 33961781]; MED23 (IntAct/BioGRID) [PMID 26186194, 28514442, 33961781]; MED24 (IntAct/BioGRID) [PMID 26186194, 28514442]; MED4 (IntAct/BioGRID) [PMID 26186194, 28514442, 33961781]; NCOA1 (BIND/IntAct/BioGRID) [PMID 15572376, 15604093, 15610735, 26186194, 28514442, 33961781].
NR1I3 interacts with NCOA2 (IntAct/BioGRID) [PMID 26186194, 28514442, 33961781]; NCOA3 (BioGRID) [PMID 15888456]; NPC1 (BioGRID) [PMID 33144569]; NR0B1 (BioGRID) [PMID 22896671]; PML (BioGRID) [PMID 26407237]; POU1F1 (BioGRID/HPRD) [PMID 11891224]; PPARGC1A (BIND/BioGRID) [PMID 15572376, 26407237]; PPM1B (IntAct/BioGRID) [PMID 26186194, 28514442, 33961781]; PRKD2 (BioGRID) [PMID 30652415]; PRNP (BioGRID) [PMID 36543142]; PSMC4 (BioGRID) [PMID 8603043]; PSMC5 (BIND/BioGRID) [PMID 8603043, 15604093]; RXRA (BIND/BioGRID/HPRD) [PMID 8114692, 12130689, 15610733, 15610735, 15888456, 19682433]; SNRPD3 (IntAct/BioGRID) [PMID 21988832]; SNX13 (IntAct/BioGRID) [PMID 21988832]; SRC (BioGRID) [PMID 22896671]; TBXT (BIND) [PMID 15604093]; TRIM24 (BioGRID) [PMID 29101097]; UBB (IntAct/BioGRID) [PMID 26186194, 28514442, 33961781].